Organism: Xenopus laevis
Source: Alliance of Genome Resources disease annotations
Evidence codes: IEA electronic annotation

Associated genes (5):
- gstp1.L (glutathione S-transferase pi 1 L homeolog): marker via orthology, IEA based on GSTP1 (Hsa)
- mmp3.L (matrix metallopeptidase 3 L homeolog): marker via orthology, IEA based on MMP3 (Hsa)
- mmp9.2.L (matrix metallopeptidase 9 gene 2 L homeolog): marker via orthology, IEA based on MMP9 (Hsa)
- mmp9.2.S (matrix metallopeptidase 9 gene 2 S homeolog): marker via orthology, IEA based on MMP9 (Hsa)
- mmp9.S (matrix metallopeptidase 9 gene 1 S homeolog): marker via orthology, IEA based on MMP9 (Hsa)

Disease: conjunctivochalasis
A conjunctival disease characterized by the presence of excess folds of the conjunctiva located between the globe of the eye and the eye-lid margin.
Identifier: DOID:4250
Parent terms: is a conjunctival disease
